chr6 124717914 124718390
Mus musculus, miEAA, miRBase Cluster precursor

microRNAs (2):
- mmu-mir-141
- mmu-mir-200c
